Organism: Mus musculus
Source: miEAA, GO Annotations indirect mature

microRNAs (2):
mmu-miR-125b-5p mmu-miR-17-5p

microRNA set: thiolester hydrolase activity (GO:0016790)
